eukaryotic 48S preinitiation complex
Canis lupus familiaris, Gene Ontology annotations

The protein-ribosome-tRNA complex that has just recognized the start codon of a capped mRNA. It is composed of the small ribosomal subunit, eukaryote initiation factors (eIF) eIF3 complex, eIF1, eIF1A, eIF2-GDP, eIF4 complex and initiatior-methionine-tRNA. Recognition of the start codon triggers downstream steps in the pathway, including eIF1 dissociation; Pi release from eIF2; and conversion to the closed, scanning-arrested conformation of the PIC.

Identifier: GO:0033290
Synonyms: eukaryotic 48S pre-initiation complex
Parent terms: is a cytosolic translation preinitiation complex
Aspect: cellular component
Evidence codes: IBA biological aspect of ancestor; IEA electronic annotation

Genes annotated directly (1):
- EIF2S1 (eukaryotic translation initiation factor 2 subunit alpha): part of, IBA; IEA

Genes annotated directly: part of, IEA (14):
- EIF1AX (eukaryotic translation initiation factor 1A X-linked)
- EIF3A (eukaryotic translation initiation factor 3 subunit A)
- EIF3B (eukaryotic translation initiation factor 3 subunit B)
- EIF3D (eukaryotic translation initiation factor 3 subunit D)
- EIF3E (eukaryotic translation initiation factor 3 subunit E)
- EIF3F (eukaryotic translation initiation factor 3 subunit F)
- EIF3G (eukaryotic translation initiation factor 3 subunit G)
- EIF3H (eukaryotic translation initiation factor 3 subunit H)
- EIF3I (eukaryotic translation initiation factor 3 subunit I)
- EIF3J (eukaryotic translation initiation factor 3 subunit J)
- EIF3K (eukaryotic translation initiation factor 3 subunit K)
- EIF3L (eukaryotic translation initiation factor 3 subunit L)
- EIF3M (eukaryotic translation initiation factor 3 subunit M)
- LOC479795 (eukaryotic translation initiation factor 3 subunit C)
